# mannosyl-oligosaccharide 1,6-alpha-mannosidase activity

Organism: Drosophila melanogaster
Source: Gene Ontology annotations
Aspect: molecular function
Evidence codes: IDA direct assay

Catalysis of the hydrolysis of the alpha-(1->6) bonds of alpha-D-mannose residues in mannosyl-oligosaccharide.

Genes annotated directly (1):
- alpha-Man-IIb (alpha-Mannosidase class II b): enables, IDA PMID:23979800

Identifier: GO:0052767
Synonyms: 1,6-alpha-mannosyl-oligosaccharide alpha-D-mannohydrolase activity; alpha-1,6-mannosyl-oligosaccharide alpha-D-mannohydrolase activity
Parent terms: is a mannosyl-oligosaccharide mannosidase activity
